# Plasma amyloid beta peptide concentrations (ABx-40)

Organism: Homo sapiens
Source: Harmonizome dataset GWAS Catalog SNP-Phenotype Associations
Set type: phenotype
Association: gene-phenotype associations by manual GWAS curation
Measurement: genetic association by data aggregation from genome-wide association and other genetic association studies

Genes (7):
TTC29, NPAS3, EP400P1, E2F5, DAB1, STARD13, KCNQ1

Link: https://www.ebi.ac.uk/gwas/search?query=Plasma amyloid beta peptide concentrations (ABx-40)
